Short toe
Homo sapiens, Human Phenotype Ontology gene annotations

A toe that appears disproportionately short compared to the foot.

Identifier: HP:0001831
Synonyms: Brachydactyly of the foot; Hypoplasia of the toe; Hypoplastic toes; Short foot phalanges; Short toes; Stubby toes
Parent terms: is a Aplasia/Hypoplasia of toe; is a Short digit
Child terms with annotated genes: Short 2nd toe (4); Short middle phalanx of toe (5); Shortening of all phalanges of the toes (9); Short 3rd toe (3); Short 4th toe (6); Short hallux (38); Short 5th toe (5)

Genes with this phenotype in their diseases (78):
- NOTCH2 (notch receptor 2): Hajdu-Cheney syndrome (ORPHA:955, very frequent)
- GHR (growth hormone receptor): Laron syndrome (ORPHA:633, frequent)
- RAG2 (recombination activating 2): Omenn syndrome (ORPHA:39041, occasional)
- RAG1 (recombination activating 1): Omenn syndrome (ORPHA:39041, occasional)
- FGFR3 (fibroblast growth factor receptor 3): Hypochondroplasia (ORPHA:429, very frequent)
- PRKG2 (protein kinase cGMP-dependent 2): acromesomelic dysplasia 4 (OMIM:619636, 1/1)
- DNMT3A (DNA methyltransferase 3 alpha): Tatton-Brown-Rahman syndrome (ORPHA:404443, occasional)
- GPX4 (glutathione peroxidase 4): spondylometaphyseal dysplasia, Sedaghatian type (OMIM:250220)
- IL2RG (interleukin 2 receptor subunit gamma): Omenn syndrome (ORPHA:39041, occasional)
- LEF1 (lymphoid enhancer binding factor 1): Ectodermal dysplasia 17 with or without limb malformations (OMIM:621224, 1/12)
- UBAP2L (ubiquitin associated protein 2 like): neurodevelopmental disorder with impaired language, behavioral abnormalities, and dysmorphic facies (OMIM:620494, 2/2)
- FLI1 (Fli-1 proto-oncogene, ETS transcription factor): Jacobsen syndrome (ORPHA:2308, frequent)
- TNXB (tenascin XB): Classical-like Ehlers-Danlos syndrome type 1 (ORPHA:230839, frequent)
- GPC4 (glypican 4): Simpson-Golabi-Behmel syndrome (ORPHA:373, very frequent)
- IFT122 (intraflagellar transport 122): cranioectodermal dysplasia 1 (OMIM:218330)
- IFT140 (intraflagellar transport 140): Cranioectodermal dysplasia 5 (OMIM:621180, 1/1); short-rib thoracic dysplasia 9 with or without polydactyly (OMIM:266920, 1/1)
- DCLRE1C (DNA cross-link repair 1C): Omenn syndrome (ORPHA:39041, occasional)
- SHOX (SHOX homeobox): Leri-Weill dyschondrosteosis (OMIM:127300)
- ADA (adenosine deaminase): Omenn syndrome (ORPHA:39041, occasional)
- GJA1 (gap junction protein alpha 1): Syndactyly type 3 (ORPHA:93404, occasional)
- BMPR1B (bone morphogenetic protein receptor type 1B): acromesomelic dysplasia 3 (OMIM:609441, 1/1); Acromesomelic dysplasia, Grebe type (ORPHA:2098, very frequent)
- EOGT (EGF domain specific O-linked N-acetylglucosamine transferase): Adams-Oliver syndrome 4 (OMIM:615297, 1/5)
- TBX22 (T-box transcription factor 22): Abruzzo-Erickson syndrome (ORPHA:921, occasional)
- ASAH1 (N-acylsphingosine amidohydrolase 1): Farber disease (ORPHA:333, very rare)
- HBA1 (hemoglobin subunit alpha 1): Alpha-thalassemia-intellectual disability syndrome linked to chromosome 16 (ORPHA:98791, frequent)
- COL2A1 (collagen type II alpha 1 chain): spondyloperipheral dysplasia (OMIM:271700, 1/1); spondyloepiphyseal dysplasia with metatarsal shortening (OMIM:609162, 5/5)
- PDE4D (phosphodiesterase 4D): Acrodysostosis (ORPHA:950, very frequent); PDE4D haploinsufficiency syndrome (ORPHA:439822, very frequent)
- RMRP (RNA component of mitochondrial RNA processing endoribonuclease): anauxetic dysplasia 1 (OMIM:607095); Omenn syndrome (ORPHA:39041, occasional)
- VAC14 (VAC14 component of PIKFYVE complex): Yunis-Varon syndrome (ORPHA:3472, frequent)
- BPNT2 (3'(2'), 5'-bisphosphate nucleotidase 2): chondrodysplasia with joint dislocations, gPAPP type (OMIM:614078)
- GPC3 (glypican 3): Simpson-Golabi-Behmel syndrome (ORPHA:373, very frequent)
- KMT2A (lysine methyltransferase 2A): Wiedemann-Steiner syndrome (OMIM:605130)
- MYCN (MYCN proto-oncogene, bHLH transcription factor): Feingold syndrome type 1 (OMIM:164280)
- SLC26A2 (solute carrier family 26 member 2): Multiple epiphyseal dysplasia type 4 (ORPHA:93307, occasional)
- KDM6B (lysine demethylase 6B): neurodevelopmental disorder with coarse facies and mild distal skeletal abnormalities (OMIM:618505, 2/2)
- CTCF (CCCTC-binding factor): CTCF-related neurodevelopmental disorder (OMIM:615502, 1/46)
- FIG4 (FIG4 phosphoinositide 5-phosphatase): Yunis-Varon syndrome (ORPHA:3472, frequent); Yunis-Varon syndrome (OMIM:216340, 25/26)
- ZMIZ1 (zinc finger MIZ-type containing 1): neurodevelopmental disorder with dysmorphic facies and distal skeletal anomalies (OMIM:618659)
- TNNT3 (troponin T3, fast skeletal type): arthrogryposis, distal, type 2B2 (OMIM:618435)
- FLNA (filamin A): terminal osseous dysplasia-pigmentary defects syndrome (OMIM:300244)
- SMAD4 (SMAD family member 4): Myhre syndrome (OMIM:139210)
- PHF6 (PHD finger protein 6): Borjeson-Forssman-Lehmann syndrome (OMIM:301900); Borjeson-Forssman-Lehmann syndrome (ORPHA:127, very frequent)
- MIA3 (MIA SH3 domain ER export factor 3): odontochondrodysplasia 2 with hearing loss and diabetes (OMIM:619269, 2/4)
- DYRK1A (dual specificity tyrosine phosphorylation regulated kinase 1A): Intellectual disability syndrome due to a DYRK1A point mutation (ORPHA:464311, occasional)
- NOG (noggin): Brachydactyly type B2 (ORPHA:140908, very frequent)
- DHCR7 (7-dehydrocholesterol reductase): Smith-Lemli-Opitz syndrome (OMIM:270400)
- OFD1 (OFD1 centriole and centriolar satellite protein): Orofaciodigital syndrome type 1 (ORPHA:2750, frequent)
- ADAMTS2 (ADAM metallopeptidase with thrombospondin type 1 motif 2): Ehlers-Danlos syndrome, dermatosparaxis type (OMIM:225410)
- NPR2 (natriuretic peptide receptor 2): acromesomelic dysplasia 1, Maroteaux type (OMIM:602875, 20/20)
- ALOX12B (arachidonate 12-lipoxygenase, 12R type): autosomal recessive congenital ichthyosis 2 (OMIM:242100, occasional)
- IL7R (interleukin 7 receptor): Omenn syndrome (ORPHA:39041, occasional)
- TRPV4 (transient receptor potential cation channel subfamily V member 4): Spondylometaphyseal dysplasia, Kozlowski type (ORPHA:93314, frequent)
- PTH1R (parathyroid hormone 1 receptor): Eiken syndrome (ORPHA:79106, frequent)
- HBA2 (hemoglobin subunit alpha 2): Alpha-thalassemia-intellectual disability syndrome linked to chromosome 16 (ORPHA:98791, frequent)
- B3GLCT (beta 3-glucosyltransferase): Peters plus syndrome (ORPHA:709, very frequent); Peters plus syndrome (OMIM:261540)
- RAB3GAP2 (RAB3 GTPase activating non-catalytic protein subunit 2): Martsolf syndrome 1 (OMIM:212720)
- BMP2 (bone morphogenetic protein 2): short stature, facial dysmorphism, and skeletal anomalies with or without cardiac anomalies 1 (OMIM:617877)
- HEATR3 (HEAT repeat containing 3): Diamond-Blackfan anemia 21 (OMIM:620072, 2/6)
- ASCC3 (activating signal cointegrator 1 complex subunit 3): intellectual developmental disorder, autosomal recessive 81 (OMIM:620700, 1/11)
- PIGV (phosphatidylinositol glycan anchor biosynthesis class V): hyperphosphatasia with impaired intellectual development syndrome 1 (OMIM:239300, occasional)
- GRIP1 (glutamate receptor interacting protein 1): Fraser syndrome 3 (OMIM:617667, 1/1)
- CHD7 (chromodomain helicase DNA binding protein 7): Omenn syndrome (ORPHA:39041, occasional)
- PRKAR1A (protein kinase cAMP-dependent type I regulatory subunit alpha): Acrodysostosis (ORPHA:950, very frequent)
- TGDS (TDP-glucose 4,6-dehydratase): Catel-Manzke syndrome (OMIM:616145, 1/5)
- PSMB10 (proteasome 20S subunit beta 10): Omenn syndrome (ORPHA:39041, occasional)
- TBL1XR1 (TBL1X/Y related 1): Pierpont syndrome (ORPHA:487825, frequent); Pierpont syndrome (OMIM:602342, 6/6)
- ALMS1 (ALMS1 centrosome and basal body associated protein): Alström syndrome (ORPHA:64, occasional)
- HIVEP2 (HIVEP zinc finger 2): intellectual developmental disorder, autosomal dominant 43 (OMIM:616977, 1/1)
- HDAC4 (histone deacetylase 4): 2q37 microdeletion syndrome (OMIM:600430)
- SPECC1L (sperm antigen with calponin homology and coiled-coil domains 1 like): SPECC1L-related hypertelorism syndrome (ORPHA:1519, frequent)
- GNAS (GNAS complex locus): pseudohypoparathyroidism type 1A (OMIM:103580)
- ZFX (zinc finger protein X-linked): intellectual developmental disorder, X-linked, syndromic 37 (OMIM:301118, 1/18)
- GDF5 (growth differentiation factor 5): Acromesomelic dysplasia, Grebe type (ORPHA:2098, very frequent)
- NUDCD3 (NudC domain containing 3): Omenn syndrome (ORPHA:39041, occasional)
- RNU4ATAC (RNA, U4atac small nuclear): Roifman syndrome (ORPHA:353298, frequent); Roifman syndrome (OMIM:616651)
- ALOXE3 (arachidonate epidermal lipoxygenase 3): autosomal recessive congenital ichthyosis 2 (OMIM:242100, occasional)
- ASXL1 (ASXL transcriptional regulator 1): Bohring-Opitz syndrome (OMIM:605039)
- SF3B4 (splicing factor 3b subunit 4): Nager acrofacial dysostosis (OMIM:154400)

Further genes annotated to more specific terms (42):
TPR, KCNJ8, KCNH1, HOXD13, LETM1, CPLX1, CTBP1, HOXA13, SLC13A1, NSD2, BHLHA9, ROBO1, ABCC9, RBPJ, EIF4A3, ERF, SOX9, ACVR1, EP300, COX4I1, PIGF, KAT6A, ERI1, PIGG, C12orf57,
NELFA, CHSY1, SALL4, ARSL, FGFR1, FGFRL1, ADNP, MGP, TOP2B, FGFR2, PUF60, WASF1, IHH, SVBP, CHST11, TBX3, WHCR
